Disease: Usher syndrome type 3
Species: Rattus norvegicus
Database: Rat Genome Database disease ontology annotations
Description: An Usher syndrome characterized by progressive hearing loss typically beginning in late childhood, variable vestibular dysfunction and onset of retinitis pigmentosa by the second decade of life.
Identifier: DOID:0110828
Synonyms: USH3; Usher Syndrome, Type III
Parent terms: is a Usher syndrome
Child terms with annotated genes: Usher syndrome type 3A (1); Usher syndrome type 3B (1)
Evidence codes: ISO sequence orthology; ISS sequence or structural similarity

Genes annotated directly (2):
- Hars1 (histidyl-tRNA synthetase 1): ISO from ClinVar PMID:28492532
- Clrn1 (clarin 1): ISO from ClinVar PMID:11524702; ISS from MouseDO
